Organism: Homo sapiens
Source: HumanCyc, Enrichment Map gene sets

Genes (2):
FLAD1, RFK

Pathway: flavin biosynthesis
Identifier: 11070
